Gene list: Rough endoplasmic reticulum
Species: Homo sapiens
Database: Enrichr library Jensen COMPARTMENTS
Set type: proteins located in a subcellular compartment
Resource: http://compartments.jensenlab.org/

Genes (62):
- HTR5A (5-hydroxytryptamine receptor 5A)
- VTN (vitronectin)
- NCF1 (neutrophil cytosolic factor 1)
- ADCYAP1R1 (ADCYAP receptor type I)
- SYNE3 (spectrin repeat containing nuclear envelope family member 3)
- DNAJC3 (DnaJ heat shock protein family (Hsp40) member C3)
- CA4 (carbonic anhydrase 4)
- TP63 (tumor protein p63)
- SNCA (synuclein alpha)
- ASPNAT (aspartate N-acetyltransferase)
- CYBB (cytochrome b-245 beta chain)
- SEC61B (SEC61 translocon subunit beta)
- LRAT (lecithin retinol acyltransferase)
- GLUL (glutamate-ammonia ligase)
- HCRT (hypocretin neuropeptide precursor)
- MYOC (myocilin)
- SUCO (SUN domain containing ossification factor)
- MT3 (metallothionein 3)
- SLC7A11 (solute carrier family 7 member 11)
- PTGDS (prostaglandin D2 synthase)
- PI4KB (phosphatidylinositol 4-kinase beta)
- SSR4 (signal sequence receptor subunit 4)
- GNRH1 (gonadotropin releasing hormone 1)
- TRAM1L1 (translocation associated membrane protein 1 like 1)
- PSEN1 (presenilin 1)
- RANGRF (RAN guanine nucleotide release factor)
- SCGB1A1 (secretoglobin family 1A member 1)
- CDKAL1 (CDKAL1 threonylcarbamoyladenosine tRNA methylthiotransferase)
- EDN1 (endothelin 1)
- PCSK9 (proprotein convertase subtilisin/kexin type 9)
- ZC3H12A (zinc finger CCCH-type containing 12A)
- NUCB1 (nucleobindin 1)
- APP (amyloid beta precursor protein)
- RAB14 (RAB14, member RAS oncogene family)
- P2RX3 (purinergic receptor P2X 3)
- BGLAP (bone gamma-carboxyglutamate protein)
- SPPL3 (signal peptide peptidase like 3)
- LRPAP1 (LDL receptor related protein associated protein 1)
- RP9 (RP9 pre-mRNA splicing factor)
- RPN1 (ribophorin I)
- PLOD3 (procollagen-lysine,2-oxoglutarate 5-dioxygenase 3)
- HM13 (histocompatibility minor 13)
- SEC62 (SEC62 preprotein translocation factor)
- SEC61A1 (SEC61 translocon subunit alpha 1)
- TMEM97 (transmembrane protein 97)
- SRPRB (SRP receptor subunit beta)
- CCDC47 (coiled-coil domain containing 47)
- PLOD2 (procollagen-lysine,2-oxoglutarate 5-dioxygenase 2)
- LIN28A (lin-28 RNA binding posttranscriptional regulator A)
- ARSB (arylsulfatase B)
- RPN2 (ribophorin II)
- STAU1 (staufen double-stranded RNA binding protein 1)
- TRAM1 (translocation associated membrane protein 1)
- SRP9 (signal recognition particle 9)
- PLOD1 (procollagen-lysine,2-oxoglutarate 5-dioxygenase 1)
- FKRP (fukutin related protein)
- MPZ (myelin protein zero)
- EPHA5 (EPH receptor A5)
- KCNJ2 (potassium inwardly rectifying channel subfamily J member 2)
- SRPRA (SRP receptor subunit alpha)
- TRAM2 (translocation associated membrane protein 2)
- ARL6IP1 (ARL6 interacting reticulophagy regulator 1)
